Lymph Node-cd1c-positive Myeloid Dendritic Cell
Homo sapiens, Enrichr library Tabula Sapiens

Set type: marker genes of a cell type
Resource: https://tabula-sapiens-portal.ds.czbiohub.org/

Genes (100):
- RPL26 (ribosomal protein L26)
- RPS28 (ribosomal protein S28)
- PABPC1 (poly(A) binding protein cytoplasmic 1)
- RPL12 (ribosomal protein L12)
- RPL30 (ribosomal protein L30)
- RPL27A (ribosomal protein L27a)
- HLA-DPA1 (major histocompatibility complex, class II, DP alpha 1)
- RPS16 (ribosomal protein S16)
- B2M (beta-2-microglobulin)
- RPL6 (ribosomal protein L6)
- COTL1 (coactosin like F-actin binding protein 1)
- FOS (Fos proto-oncogene, AP-1 transcription factor subunit)
- RPS9 (ribosomal protein S9)
- PTMA (prothymosin alpha)
- VIM (vimentin)
- MT-ND2 (mitochondrially encoded NADH dehydrogenase 2)
- HLA-DRB1 (major histocompatibility complex, class II, DR beta 1)
- MT-ATP6 (mitochondrially encoded ATP synthase 6)
- MT-ND3 (mitochondrially encoded NADH dehydrogenase 3)
- NFKBIA (NFKB inhibitor alpha)
- GPR183 (G protein-coupled receptor 183)
- FCER1G (Fc epsilon receptor Ig)
- CEBPD (CCAAT enhancer binding protein delta)
- MT-ND1 (mitochondrially encoded NADH dehydrogenase 1)
- C1QB (complement C1q B chain)
- RPL13A (ribosomal protein L13a)
- RPL41 (ribosomal protein L41)
- CST3 (cystatin C)
- EEF1A1 (eukaryotic translation elongation factor 1 alpha 1)
- RPL19 (ribosomal protein L19)
- RPS15 (ribosomal protein S15)
- TYROBP (transmembrane immune signaling adaptor TYROBP)
- EREG (epiregulin)
- MT-CO1 (mitochondrially encoded cytochrome c oxidase I)
- AIF1 (allograft inflammatory factor 1)
- MT-ND5 (mitochondrially encoded NADH dehydrogenase 5)
- C1QA (complement C1q A chain)
- HLA-B (major histocompatibility complex, class I, B)
- FTL (ferritin light chain)
- FTH1 (ferritin heavy chain 1)
- MT-CYB (mitochondrially encoded cytochrome b)
- RPL28 (ribosomal protein L28)
- RPS19 (ribosomal protein S19)
- RPS29 (ribosomal protein S29)
- MT-CO3 (mitochondrially encoded cytochrome c oxidase III)
- UBA52 (ubiquitin A-52 residue ribosomal protein fusion product 1)
- EIF1 (eukaryotic translation initiation factor 1)
- RPS3A (ribosomal protein S3A)
- RPS18 (ribosomal protein S18)
- RPS27 (ribosomal protein S27)
- YBX1 (Y-box binding protein 1)
- OAZ1 (ornithine decarboxylase antizyme 1)
- RGS2 (regulator of G protein signaling 2)
- RPS13 (ribosomal protein S13)
- RPS24 (ribosomal protein S24)
- ACTG1 (actin gamma 1)
- ITM2B (integral membrane protein 2B)
- AREG (amphiregulin)
- S100A11 (S100 calcium binding protein A11)
- RPL7A (ribosomal protein L7a)
- FGL2 (fibrinogen like 2)
- PFN1 (profilin 1)
- RPL15 (ribosomal protein L15)
- RPL37A (ribosomal protein L37a)
- THBS1 (thrombospondin 1)
- RPL39 (ribosomal protein L39)
- S100A4 (S100 calcium binding protein A4)
- TMSB10 (thymosin beta 10)
- PLAUR (plasminogen activator, urokinase receptor)
- RPS2 (ribosomal protein S2)
- ZFP36 (ZFP36 zinc finger CCCH-type)
- TPT1 (tumor protein, translationally-controlled 1)
- TMSB4X (thymosin beta 4 X-linked)
- SH3BGRL3 (SH3 domain binding glutamate rich protein like 3)
- RPS14 (ribosomal protein S14)
- LYZ (lysozyme)
- RPS23 (ribosomal protein S23)
- ATP5F1E (ATP synthase F1 subunit epsilon)
- RPL11 (ribosomal protein L11)
- S100A6 (S100 calcium binding protein A6)
- SERF2 (small EDRK-rich factor 2)
- RPL18A (ribosomal protein L18a)
- HLA-DRA (major histocompatibility complex, class II, DR alpha)
- RPS11 (ribosomal protein S11)
- GPX1 (glutathione peroxidase 1)
- SRGN (serglycin)
- GAPDH (glyceraldehyde-3-phosphate dehydrogenase)
- S100A9 (S100 calcium binding protein A9)
- RPL37 (ribosomal protein L37)
- IL1B (interleukin 1 beta)
- CD74 (CD74 molecule)
- RPL34 (ribosomal protein L34)
- RPS8 (ribosomal protein S8)
- RPL32 (ribosomal protein L32)
- H3-3A (H3.3 histone A)
- MT-ND4 (mitochondrially encoded NADH dehydrogenase 4)
- CTSS (cathepsin S)
- TNFAIP3 (TNF alpha induced protein 3)
- MT-CO2 (mitochondrially encoded cytochrome c oxidase II)
- RPLP1 (ribosomal protein lateral stalk subunit P1)
